# mitotic actomyosin contractile ring

Organism: Candida parapsilosis CDC317
Source: Gene Ontology annotations
Aspect: cellular component
Evidence codes: IEA electronic annotation

A cytoskeletal structure composed of actin filaments, myosin, and myosin-associated proteins that forms beneath the plasma membrane of many cells, including animal cells and yeast cells, in a plane perpendicular to the axis of the mitotic spindle, i.e. the cell division plane. Ring contraction is associated with centripetal growth of the membrane that divides the cytoplasm of the two future daughter cells. In animal cells, the mitotic contractile ring is located inside the plasma membrane at the location of the cleavage furrow. In budding fungal cells, e.g. mitotic S. cerevisiae cells, the mitotic contractile ring forms beneath the plasma membrane at the mother-bud neck before mitosis.

Genes annotated directly: located in, IEA (19):
BNI1, CDC14, CDC42, CMP1, COF1, CPAR2_206890, CRN1, CST20, DBF2, FKS1, HOF1, IQG1, MLC1, MYO1, RGD1, RVS167, SEC8, TPD3, TPM2

Further genes annotated to more specific terms (7):
- ACT1 (actin)
- BMH1 (14-3-3 family protein)
- CDC10 (septin)
- CDC12 (septin)
- CDC3 (septin)
- SAC6 (fimbrin)
- SEP7 (septin)

Identifier: GO:0110085
Parent terms: is a actomyosin contractile ring
Child terms with annotated genes: mitotic actomyosin contractile ring, proximal layer (10); mitotic actomyosin contractile ring, intermediate layer (7); mitotic actomyosin contractile ring, distal actin filament layer (4)
